Taenia tecta, ventral part, layer 3
Mus musculus, Enrichr library Allen Brain Atlas

Set type: genes expressed above or below the brain average in a brain structure
Resource: http://www.brain-map.org/

Up-regulated or higher (301):
LOC646862, Zfp661, Fgd1, Ttl, Ubl5, ZNF839, Arid3b, Cxcr4, Nhp2, Gkn1, C19ORF53, ZNF729, Rala, Gng4, C19ORF24, Slitrk4, Nudt16, Hus1, Tbx6, Heatr1, Tmem168, Camk2d, Map3k10, Zscan12, Ipo13,
Siglec1, Ptprg, Slc37a3, Crtac1, Ms4a3, Papss1, Slc26a3, Cnih2, Htatip2, Btbd3, Rnps1, Fjx1, Rbm18, Sbno1, Abcc6, Kank3, Bard1, Ramp2, Pxmp4, Mettl5, Sh3tc1, Fbln2, Mrm2, Slc22a14, Tmem161b,
C17ORF58, Mbtps2, Cs, Nr0b2, Zdhhc13, RNF113A, Tfcp2, Or10a2, Ociad2, Tex22, Hsh2d, Lypd4, Cox15, Lrrc63, Ube2g2, Col5a2, Irgc, Rasl10a, Mcph1, Slc9a9, Sec61a2, Hoxa10, Rab39b, Txndc11, Riox2,
Vamp2, Zfp3, Serpina12, Aqp11, Slc5a11, Gas2l1, Zfr, Col6a6, Zhx2, Tor1a, Efna4, Cntrob, Tspan31, Chaf1a, Slc60a1, Ankrd28, Armc8, Npc1l1, Tbc1d10c, Wbp2nl, Ccdc158, Rarb, Fubp3, Or1q1, Iqce,
Snapc2, Tnfrsf13c, Galns, Ankrd1, Cdc42se1, Nab1, Tmem9b, Arpc1a, Dct, Tbx2, Naglu, Tmem40, Adamts18, Lcor, Sigirr, Nars2, Thsd1, Tmem245, Ftsj3, Snta1, Ptn, Dicer1, Ccnj, Ism1, Stx17,
Xpnpep1, Usp21, Cdk18, Epn2, Dsc2, Erlin1, Tesmin, Tra2b, Lipt1, Igdcc3, Cpsf1, Pcmtd1, Zfp513, Clec7a, Chd1l, Fosl2, Thap7, Gpat2, Stk32b, Prc1, Ntpcr, Gata2, Cdh16, Palm3, Col4a2,
Krt15, Tubgcp4, Igf2r, Cpxm1, Abcc12, Traf1, Tpp2, Tmem121, Prpf3, Cetn2, Sntg2, Ncor1, Negr1, Prom2, Kti12, Gins1, Gdpd3, Ehmt1, Tcf3, Bcr, Nab2, Cbx5, Hsd11b1, Gabrr1, Ormdl1,
Epor, Socs3, Kng1, Pde4b, Slf1, Dyrk1a, Slc37a1, Rnf183, Lrrc10, Ntf5, Igsf21, Ybx1, Btla, Pdcd5, Rxrg, C14ORF80, Sytl4, Xpc, Tmeff1, Vsig2, Gfer, Guf1, Kazn, Serpine1, Smurf1,
Six1, Wnt7b, Endou, Phf13, Xdh, Nectin1, Ypel1, Cdhr1, Lama4, Plekha2, Gstcd, Cinp, Mettl9, Gtf2h1, Tmem240, Abcg2, Rpp40, Matn2, Bbs10, Nvl, Tmem175, Otol1, Tipin, Tead4, Azin1,
Mas1, Crisp2, Irag2, Or10w1, Retn, Zfp90, Prss50, Zic5, Fgf8, Aldh3a1, Vars1, Rtl3, Fis1, Cetn3, Lgr6, Zhx1, Fastkd5, Gnpda2, Rab22a, Aldh1b1, Dpys, Derl3, Rrp15, Vhl, Rasa2,
Hes1, Mmp7, Pwp1, Pdgfc, Galnt4, Prdm4, Aarsd1, Klhl10, Slc30a10, Pbx3, Il1r2, Scn10a, Fam3c, Aqp8, OR1I1, Gprc5a, Nup93, Kdm5a, C19ORF57, Kctd20, LOC102288414, Ccl5, Pck1, Fgfbp1, Mpdz,
Gng7, Tmem181a, Nsun6, Galc, Usp37, Ndst4, Sim1, Mtmr6, Tshr, Bpgm, Asb7, Vps37c, Psma8, Pon3, Casr, Dpp4, Prg3, Plxna3, Rcvrn, Emp1, Klhl29, Mageh1, Actr2, Gpr65, Trps1,
Tmem61

Down-regulated or lower (300):
A1bg, Abcb4, Abcc2, Acadl, Acox2, Acsm5, Adap2, Adcy7, Adgrv1, Adipor2, Adsl, Agrp, Agxt2, Aifm2, Akap12, Aldoc, Alkbh2, Ampd2, Amtn, Amy2b, Angptl1, Ankrd24, Ankrd55, Anxa10, Ap1s2,
Apaf1, Apobr, Arhgef40, Arrdc1, Arsk, Asb1, Atmin, Atp1a4, Banf2, Baz2b, Bcl2l14, Bhlha9, Birc7, Btbd2, C12ORF66, C17ORF67, C2cd2, C2cd3, C2cd4a, C5ar1, C9ORF117, Cables1, Casp7, Catsper2, Cbln1,
Cby3, Ccdc13, Ccdc54, Ccdc82, Cd55, Cdh22, Cenpw, Cfap100, Cfh, Chit1, Chrac1, Chrna1, Chst8, Clasp1, Cldn14, Clic6, Col15a1, Coq6, Cript, Crot, Csad, Csgalnact2, Cstb, CYP4A22, Cytl1,
DAZ2, Dbp, Dcst1, Dennd1b, Dmrta1, Dppa5a, Dsn1, Dtl, Dtx3l, Dusp12, Eci1, Eci2, Elovl1, Emb, Epha1, Ephb2, Ephb3, Esyt1, Exosc4, F2r, Fam149a, Fam167b, Fam89a, Fan1, Fbn2,
Fcrl1, Fggy, Fntb, Foxo4, Fzd9, Gata3, Gcgr, Ggct, Ghsr, Glb1, Glud1, Golim4, Gpld1, Gpn1, Grb10, Gtf2a1l, Guca2a, Gzmk, Hectd3, Herc6, Hipk4, Hsd11b2, Hus1b, Ido1, Ifitm5,
Il12b, Il20, Il6st, Il7r, Il9r, Inpp5e, Itpkb, Itpr2, Itprid1, Itprip, Kcnj10, Kcnj14, Kcnmb2, KIAA1024L, Klrd1, Kremen2, Lepr, LOC100505767, Loxl2, Lrguk, Ltbp3, Ly75, M6pr, Map3k15, Map3k6,
Mbd1, Mc1r, Mid1ip1, Mis18bp1, Mme, Mrgprx2, Mrm1, Mrpl22, Mrpl54, Mtus1, Myl9, Mylk3, Myo6, Naa50, Nek3, Nfic, Nhej1, Notum, Nqo2, Nrn1l, Nsmce3, Nudt5, Numa1, Nup37, Ofd1,
Opn4, Or4c3, OR7A17, Otx2, Pard3b, Pard6a, Pcdh7, Pdcd1, Pdcd2, Pdilt, Pepd, Pfkfb1, Pgm3, Pgp, Pgr, Pigz, Pirb, Pkib, Pklr, Plcb2, Plcb4, Plcd1, Pmel, Pofut1, Poglut1,
Poli, Pram1, Prkaa1, Prr5l, Psd4, Ptchd3, Ptpmt1, Rab8a, Rab9b, Rarres1, Rbms3, Rcbtb1, Rdm1, Rgs10, Rgs17, Rhcg, Rimklb, Rnase6, Rpgrip1l, Rpl27, Rsph14, Rtel1, S100a13, Samd11, Samm50,
Scamp1, Scel, SERHL2, Sftpd, Sfxn4, Sh2b2, Siae, Slc11a1, Slc16a1, Slc17a3, Slc22a5, Slc22a8, Slc24a1, Slc35a4, Slc35e4, Nat2, Slc7a10, Sntn, Soat1, Socs4, Sox21, Spa17, Spag4, Spag8, Spats2l,
Spg7, Spmip8, Sstr5, St8sia6, Stag3, Stard10, Styk1, Syce3, Taf4b, Tcea1, TCTE3, Tead1, Terf2ip, Timm17b, Tiparp, Tjp2, Tlcd2, Tlr3, Tmc3, Tmem167, Tmem208, Tmem71, Tns2, Trappc3, Trim17,
Trim72, Trpa1, Tssk3, Txndc8, Tyw1, Ucp3, Ugdh, UGT1A4, Ugt2a2, Unc119b, Unc5cl, Uncx, Urb2, Utp11, UTP14C, Vcam1, Xkr8, Zfhx4, Zfp128, Zfp326, Zfp512, Zfp711, Zhx3, Zmat1, Znhit6
